GTF2I (general transcription factor IIi)
Homo sapiens, ChEA3 tissue library, muscle

Content: genes co-expressed with the factor in samples of this tissue

Co-expressed genes (300):
RBM12B KDM3B NR2C2 TTBK2 ZNF704 NCOA2 NSD1 TAF1 HECTD4 HNRNPU PHIP TRRAP NCOR1 LONP2 BPTF MTR QKI STRBP RBM5 ZNF518A SCAF8 HMBOX1 HUWE1 PPP1R9A DIP2A
PUM2 ACVR2B CHD7 RBM26 BMPR1A ZNF84 RBFOX2 CPSF6 DENND6A SETDB1 DCAF16 ATF7IP TTC28 NHLRC2 RGPD6 ZNF606 ATAD2B RP11-33B1.1 YLPM1 INTS3 MBTD1 ZNF33B EPB41L5 ALMS1 DMD
MARCHF6 KAT6A LIG3 WDR33 CELF1 IREB2 KANSL1 POU2F1 SETD5 ABI2 ZNF154 TUT4 PTBP2 EIF4EBP2 PRPF8 STRN LCORL KIAA1958 RBBP4 PPP6R3 MPHOSPH9 MED12 CLASP1 TAOK1 FANCC
LNPEP POGZ TRIP12 TOP2B PEX1 ZNF436 KMT2C NUMA1 HEATR5B ASXL1 ZBTB37 NCOA1 SIN3A ZMYM4 TMEM245 EP300 GAB1 BMS1P1 C2CD5 DDX17 MED13L SETD2 GAPVD1 LMBR1 PROX1
UBN2 DYRK1A ZBTB10 USP34 LRRC37A4P SEMA6A LRIG2 ARHGEF12 ATE1 GARNL3 TFDP2 UBR5 PBRM1 NCBP3 SON DOCK9 DICER1 POLA1 BAZ2B FREM2 BIRC6 GPATCH2L GSE1 MLLT10 VPS54
NUCKS1 LCOR KLHL23 PRRC2B NBEA HERC2P2 DDX6 DNMT3A ASH1L MYO9A NSD3 LRRC37A2 ZC3H11A CCDC150P1 RNPC3 RP11-1023L17.1 LRBA HELZ MATR3 KMT5B XPO4 RP3-449O17.1 TIAM2 TMEM65 RALGAPA1
DYRK2 ZNF318 GUSBP2 TRIM33 XPO1 CDS2 ANKRD17 TET2 ZNRF3 WASH5P ZKSCAN8 PNISR PLEKHM3 ADGRA3 ARID2 DENND11 CHD6 ANKFY1 OGT HIPK3 USP22 AFDN ZNRF2 SUDS3 ZNF514
GRK3 PLCE1 FAM184A ABLIM1 NKTR ITSN2 GUCY1A2 SLF2 DIS3L2 CNTRL CNOT1 DOP1A SMAD9 ZMYM2 FILIP1 ZNF266 SP1 MED28 STOX2 EHMT1 ZFYVE16 MDM4 MAPKBP1 UBR4 PIKFYVE
BRWD1 LIFR PIK3R3 RBBP4P1 CPSF1P1 LRP6 METTL16 SPG11 SMAD4 PAXBP1 SYNRG ANK2 RAB11FIP1P1 WDFY3 MPDZ PIAS2 RAD54L2 IPO5P1 ZNF507 HTT PBX1 ZNF780B RICTOR MARCHF7 RIMKLB
PCM1 ZBTB20 ZNF587 HERC2 SCAI DHX57 AKAP13 LMTK2 ARID1B PUM1 UHRF2P1 INO80D SF3B1 ARIH1 MCM3AP MKLN1 SSBP2 FBXW2 ZNF254 CKAP5 RP11-252A24.2 ATRX SUGP2 SP4 KIDINS220
PARD3 DUSP16 RSBN1L IPO9 USP9X RREB1 KCNJ13 JRK SYDE2 EYA3 UBE2Q2P2 TLN2 ZNF91 NAA25 KLHL24 MAML1 ASXL2 RIF1 FAM135A CROCCP3 ZNF248 ADAM20 CERS6 MDN1 EMSY
ZNF141 MRTFB MAP3K1 ZNF644 SFMBT2 ZNF740 ZNF431 ZNF43 RIMS4 VPS13D ZKSCAN1 WDR27 SNX27 AMOTL1 ZNF529 NIPBL MGA SMG1P5 GAN LRRTM3 LRRC8B QPRT SPEN HERC2P9 CHD9
